Disease: benign neonatal seizures
Species: Caenorhabditis elegans
Database: Alliance of Genome Resources disease annotations
Description: A neonatal period electroclinical syndrome that is characterized by tonic-clonic seizures in newborns occurring within the first seven days of life and ceasing within the first 15 weeks of life and has material basis in autosomal dominant inheritance of voltage-gated potassium channels or a chromosomal inversion.
Identifier: DOID:14264
Synonyms: benign neonatal convulsion; benign neonatal convulsions; Benign Neonatal Epilepsies; benign neonatal epilepsy; Benign Neonatal-Infantile Epilepsies; Benign Neonatal-Infantile Epilepsy
Parent terms: is a neonatal period electroclinical syndrome; is a Infant, Newborn, Diseases
Evidence codes: IEA electronic annotation

Associated genes (2):
- eat-6 (Sodium/potassium-transporting ATPase subunit alpha): implicated via orthology, IEA based on ATP1A2 (Hsa)
- kqt-1 (Potassium voltage-gated channel subfamily KQT member 5): implicated via orthology, IEA based on KCNQ2 (Hsa), KCNQ3 (Hsa), Kcnq2 (Mmu), Kcnq3 (Mmu)
